retinitis pigmentosa 62
Rattus norvegicus, Alliance of Genome Resources disease annotations

A retinitis pigmentosa that has material basis in mutation in the MAK gene on chromosome 6p24.2.

Identifier: DOID:0110380
Synonyms: MAK-RELATED CONDITION; MAK-RELATED DISORDERS; MAK-RELATED RETINOPATHY; RP62
Parent terms: is a autosomal recessive disease; is a retinitis pigmentosa
Evidence codes: IEA electronic annotation

Associated genes (1):
- Mak (male germ cell-associated kinase): implicated via orthology, IEA based on MAK (Hsa)
